Organism: Homo sapiens
Source: Harmonizome dataset DepMap CRISPR Gene Dependency
Set type: cell line
Association: gene-cell line associations by sensitivity of cell line to gene knockdown
Measurement: relative cell proliferation

Genes (768):
ITFG2, CTDSPL, CACNA1C, KCNA5, ACBD5, TSPAN9, LRTM2, NINJ2, DRC12, C5orf24, MYBL1, ZNF35, B9D1, SEC11A, CYP2C9, UPK2, PPP2R5D, PIGZ, B4GALNT3, SCAMP3, C5AR2, EXPH5, SIDT2, MAVS, CTTNBP2NL,
BRME1, PDLIM1, SLC6A13, KCNA6, RAB20, FAM43A, PLEKHM3, DNAJB8, ALDH3A1, SLC5A10, CNPY3, OR52E4, OR1G1, PTBP3, TMEM150C, ATP13A3, ASPHD1, EPN2, SLC12A7, JADE2, FOXN2, OR56A3, PEX26, ZNF43, TTC36,
PEX19, ABCD1, CFAP299, CD4, HSPA12B, TEAD4, DVL3, ENOPH1, PRR18, PPARG, CYRIB, CXCR5, SOX21, CUL9, ENTPD1, OTOA, FKBP14, ACTL9, DOK3, SPANXN1, ADIRF, SLC25A44, F10, ENDOU, MTMR11,
SNCB, KLHL31, AVPI1, HDDC3, CALR, PEX14, PLEKHA5, HOXB2, EDNRB, HSD17B4, RAPGEF4, TULP3, VXN, RASA3, ADISSP, LALBA, ACOD1, RFNG, FABP6, SLC22A14, MEA1, CCK, ESAM, CAMK1, APOC3,
SLC16A12, STK10, CUL7, ACOX1, FUT7, MELTF, RPRML, SETD4, PEX13, POU2AF3, SPATC1, C6orf132, CPEB3, USHBP1, OR7A5, AQP4, CNTN4, NUSAP1, PROZ, SLC71A1, NRROS, PEX5, KIAA0513, CRLF1, CYP8B1,
WNT5B, ZNF318, S100A1, FERMT1, HERC5, TMEM203, NSG1, OR2S2, SPDYE4, NXPE1, ADGRE5, SUMO1, MOSMO, AFTPH, TMEM212, BCL2L10, SLC26A11, SDS, ANKLE1, YIPF2, ZMIZ2, CAMK2N2, NOXA1, LDLRAD3, OR52L1,
BAALC, CCDC150, EGLN2, DAO, SLC35D3, KCNE5, HTR3D, TBXT, SPMIP5, F2RL3, DLK2, SLC5A3, C3orf70, RNASE11, SLC25A35, DLGAP2, SLITRK5, CTSS, OR4K14, UBE2V2, ELOVL3, SERPINA3, USP12, ENTREP2, CFAP141,
CRISP2, GGA3, SCN4B, ODAM, SPRY2, TIMP4, NTM, KCNJ5, KIF4B, ACAA1, SCN2B, FIBIN, PLAC8, SACK1A, PKIG, USP17L10, TEKTL1, KLF12, SYTL3, PEX10, KLHL38, IRGM, TEX29, SLC44A5, CALM2,
GNPNAT1, PJVK, KYNU, PRM1, TMEM210, PNRC2, BMX, DNAH3, HOXB13, DBH, GRK2, HTR7, EIF4EBP3, MYO1G, MGAT4B, GRM8, HHATL, EXD3, PGAM4, TSSK4, DOK7, CBX3, ITGB4, FKBP4, MUC15,
IL17F, PEX6, WWC1, DSTN, EPHB3, CDRT15L2, NRM, HSPA12A, HADHA, H2BW2, ZNF639, PLVAP, CERS1, RAB13, ZP2, MFRP, GPR160, ADHFE1, GYG1, PHAF1, LRRC49, CCDC124, SCN5A, C2CD4D, IL1A,
ENTPD2, HBE1, TYW2, POU2AF2, RAPSN, NT5C3B, LENEP, FADS1, USB1, HDAC5, ROBO4, RXFP4, SLC51A, CERKL, SMAD3, MAPKAPK5, ATAD2, LRRC66, UNC13C, TNFRSF8, ACSM6, MAGEB4, APEX2, OXGR1, UPK1A,
ACMSD, AP3B2, RECQL5, APBA2, PTK7, BBC3, ASTE1, ZNF705B, ZSCAN31, XCR1, MAP3K13, SAMHD1, DZIP1, YES1, SPIRE2, ZBTB12, FBXW10, TCP10L, SLC1A6, TICAM2, MAST3, DOCK5, MME, SLC6A20, PRSS22,
RNF208, DAND5, ST3GAL1, TPM3, ABCC10, CIB3, HSPB8, TMCO6, NF2, TNIK, DHX34, DCT, MMP14, NANS, PEX1, FCHSD1, EIF4H, GRID1, PLA2G3, BEST2, OLIG2, DCP2, CFAP68, FGD4, PAFAH2,
TMEM61, OR6M1, C20orf96, AP1S2, MAGEB17, BMPR1A, LRRC4C, ODAD1, GREM1, POLR3GL, GNB1, FES, MYL11, MOGAT2, HERC3, LRRC15, EIF4A2, METAP1D, RLN3, TM6SF2, TSPAN17, DELE1, FMO5, UBL4A, CPNE7,
ENPP5, UBE4A, SYNGR2, SCD5, SLC26A5, IGF2BP1, H1-7, DRICH1, CAPN7, WSCD2, TPTE2, RAB5A, OCM2, OR4K17, FREY1, OR4X1, AGBL2, NRIP2, RALGAPA1, SLC34A3, TMEM230, PAIP2, ACKR2, PTCRA, EPG5,
SIRPB2, SHROOM1, MYLIP, PSPC1, SCUBE3, PNLIPRP3, GDF9, BCO2, SEPTIN14, ARFGAP1, CMAS, FAM229B, ZNF124, ABI2, OR13C2, METTL8, THRSP, ZNF630, S100A11, SLC6A1, SLC8A1, ZNF333, RAD54B, HOXD12, DEF8,
NRSN2, CWF19L1, DCP1B, LGSN, EDC4, APOBEC4, HBEGF, CDH1, AP5S1, MOAP1, OXT, IFITM2, TMEM44, ETV5, KLHL29, MYPOP, NHERF4, PLAC8L1, LRRC42, NPDC1, TTC29, OR10A4, SOX30, LRIT2, FABP1,
ZNF783, S100A8, RNF113B, C22orf15, TSPOAP1, KIF3A, MFAP4, CFAP161, MAPK7, ABCG2, JAM3, SCN11A, ANKRD35, ST6GAL1, S100A13, NAXE, SPINK5, SPEF1, AGPAT2, STOML1, PROK1, OR7C1, RAB14, ADCK5, IFI30,
RNF166, CRY2, SERPINE2, LIX1L, GJB1, RHBDD2, NECTIN1, MYL10, EPHX1, DNAJB2, PDZK1, B3GNT8, PPM1F, LRRC31, SRSF9, PPP2R3A, P2RY11, ZNF511, BLVRB, MYZAP, COL5A3, AVPR2, KCTD9, MAP1LC3B2, SCAF11,
EPB41L5, HSP90AA1, TFF3, CAMK2B, USP18, DNAJC18, IL17C, RETN, VAMP5, NPR1, SPATA19, POLM, EIF2AK4, SPIN1, TRANK1, TRMT9B, MAPK8IP1, GAL, CCNI2, ADD1, JUNB, CDV3, TMEM270, IL20RB, MAF1,
ITGA3, MAG, LIPK, FCRL1, C16orf90, LAMP1, ADAMTS15, LYPD2, ADH6, KLK7, CRYGS, ARHGEF40, LOXL3, BTG1, GNRH2, CH25H, VAT1, TMC1, IFNL1, ACAD8, PNMA5, DNAJB1, ADAMTSL1, NLGN3, LPIN3,
RNF183, SHISA2, MMP1, C20orf202, PRPSAP2, DLEC1, MZB1, CD99L2, LCE3D, KGD4, CARD9, RBM15, DUS3L, PIP, PTOV1, ACRBP, ZBTB44, RASA4, KBTBD4, RTP5, LRRC73, BHLHA15, EPHA3, LIMA1, GPR4,
PTPRO, SLC66A3, KBTBD11, NIT1, MMRN1, GRHL2, OLFM1, IL36A, SLC17A1, SSTR2, PSENEN, SAMD10, HOGA1, MMRN2, KCTD21, DEFB118, ADAM19, GDPD2, AP1M2, CASKIN2, RGS19, ACOT8, OLFML3, KCNK5, ISG15,
HS1BP3, TMEM95, UBE2D4, SH3BP1, DNASE2, SLITRK1, GPNMB, BACE1, SLIT3, DACT3, TBC1D31, KIF20B, CLYBL, CYP4F22, KCNK9, AADACL4, SOCS5, UAP1, NRG2, MICALL1, SST, C2orf42, HIKESHI, OR6F1, SOX9,
OR9K2, STRADB, SLC47A1, LRRC34, MYD88, APOBR, NMNAT1, IL12B, SMS, POLH, COL4A2, AK1, CABP5, SYNCRIP, LAMP3, IDE, HMGN4, SIRPG, SASH1, NRTN, JCHAIN, SCN10A, CEND1, CHMP1A, RHOC,
ATP6V1G3, CFAP184, SHANK1, FAM47E, PARP11, GCC1, CCDC28B, SLC35G2, MCAM, OR5B12, TBC1D5, XKR6, TXNRD2, IGF1R, OR11H4, PRDX3, C22orf39, UBXN11, SLC31A1, PEX39, RRAGC, HOMER1, CBR1, CYB5B, FAM216A,
IL27RA, SIRT4, CDK10, MYOM2, WNT11, MRAP, HARBI1, GARIN3, C3, DLGAP5, CPN1, PECR, BDH1, GATM, INSRR, CATSPERQ, ZNF706, ZNF408, PEX12, DLEU7, UAP1L1, HAPLN4, ZSWIM4, KLK14, GZMH,
FCRL2, PAOX, GGT5, H4C16, CTRB1, KCNMB3, BRD7, ENSA, DBN1, CNOT8, SACK1E, STAC, MSRA, MSS51, ABCC5, MYBPC2, TRIM14, MYL12A, MOGS, SV2A, RNF224, ZNF41, LIMD2, LRRC14, NUPR2,
TP53AIP1, CCDC166, PAIP1, TMEM123, TMEM255B, ACSL3, CAMSAP1, RTN4R, HINT2, GOLGA8M, SPINT2, RAB42, DPH7, SLC11A1, ABCA13, HCRTR2, SH3TC1, METTL15, ASNS, ALDH3A2, MYOZ2, HORMAD1, LIMK1, GGTLC1, LRRC37B,
ANKAR, ZNF879, GLIS1, PSPN, JAZF1, TOX2, MSMP, LRRC3B, MAST2, CDC25B, ITGA2B, SLC38A2, VOPP1, CNOT2, PHGR1, TMPRSS11B, SLC39A11, TMEM64, NRBF2, NHLH2, CCDC152, BOLL, SH3BP2, RAF1, VIL1,
SH3BGRL3, SPX, LDHA, HIBCH, PRR30, STRIP1, RTP1, TMEM41A, NPEPPS, SPRING1, GIP, FOXA3, OR10A3, SLAIN1, PFN3, MGAT5B, LCE1B, SPAG6

Gene set: PATU8902
Pancreatic Adenocarcinoma cell line (Cancer Dependency Map)
Link: https://depmap.org/portal/cell_line/ACH-000599
